Organism: Mus musculus
Source: Mouse Genome Informatics, Mammalian Phenotype annotations of single-gene genotypes

Genes whose perturbation gives this phenotype (2):
- Ikzf1 (IKAROS family zinc finger 1): Ikzf1<tm2Kge>/Ikzf1<tm2Kge> PMID:8986714
- Nckap1l (NCK associated protein 1 like): Nckap1l<m1Iri>/Nckap1l<m1Iri> PMID:19015308

Further genes annotated to more specific terms (16):
- Abcb1a (ATP-binding cassette, sub-family B member 1A)
- Btnl1 (butyrophilin-like 1)
- Btnl6 (butyrophilin-like 6)
- Ccl25 (C-C motif chemokine ligand 25)
- Ccr10 (C-C motif chemokine receptor 10)
- Ccr9 (C-C motif chemokine receptor 9)
- Cd247 (CD247 antigen)
- Gpr18 (G protein-coupled receptor 18)
- Il15 (interleukin 15)
- Il15ra (interleukin 15 receptor, alpha chain)
- Il2rg (interleukin 2 receptor, gamma chain)
- Il7r (interleukin 7 receptor)
- Lat (linker for activation of T cells)
- Lck (lck proto-oncogene, Src family tyrosine kinase)
- Ptprc (protein tyrosine phosphatase receptor type C)
- Tcrd-V1 (T cell receptor delta, variable 1)

Phenotype: decreased mature gamma-delta T cell number
reduced number of a mature T cell expressing an gamma-delta T cell receptor complex
Identifier: MP:0008354
Synonyms: decreased mature gamma-delta T lymphocyte number; decreased mature gamma-delta T-cell number; decreased mature gamma-delta T-lymphocyte number; reduced mature gamma-delta T lymphocyte number; reduced mature gamma-delta T-cell number; reduced mature gamma-delta T-lymphocyte number
Parent terms: is a abnormal mature gamma-delta T cell morphology; is a decreased gamma-delta T cell number
Child terms with annotated genes: decreased gamma-delta intraepithelial T cell number (15); absent mature gamma-delta T cells (2)
